Organism: Homo sapiens
Source: miEAA, miRBase Seed family mature

microRNAs (1):
hsa-miR-766-3p

microRNA set: CUCCAGC
